resistance to chemicals: normal (trichodermin)
Candida albicans SC5314, Candida Genome Database phenotype annotations

Parent terms: is a resistance to chemicals: normal

Genes whose perturbation gives this phenotype (1):
- XOG1 (glucan 1,3-beta-glucosidase): null, homozygous diploid, classical genetics PMID:9308184
